Gene list: regulation of glutamate receptor signaling pathway (GO:1900449)
Species: Danio rerio
Database: FishEnrichr library GO Biological Process 2018
Set type: genes annotated to a Gene Ontology biological process

Genes (22):
cacng3a, cacng8a, cacng7b, cacng5b, cacng2b, shank1, si:ch1073-450f2, cacng4b, shank2b, cacng8b, cacng7a, shisa8b, cacng4a, prnprs3, shisa9a, shank3a, cacng2a, shank3b, cacng3b, cacng5a, shisa9b, shisa7b
